Inhibition of voltage gated Ca2+ channels via Gbeta/gamma subunits
Homo sapiens, miEAA, miRPathDB Reactome mature

microRNAs (6):
hsa-miR-1287-5p, hsa-miR-8080, hsa-miR-584-5p, hsa-miR-212-3p, hsa-miR-6816-3p, hsa-miR-493-3p
